frontonasal dysplasia 2
Rattus norvegicus, Rat Genome Database disease ontology annotations

A frontonasal dysplasia that has material basis in homozygous mutation in the ALX4 gene on chromosome 11p11.

Identifier: DOID:0081046
Synonyms: FND2; FRONTONASAL DYSPLASIA WITH ALOPECIA AND GENITAL ANOMALY
Parent terms: is a autosomal recessive disease; is a frontonasal dysplasia; is a cryptorchidism; is a craniosynostosis; is a Hypertelorism; is a alopecia
Evidence codes: ISO sequence orthology

Genes annotated directly (1):
- Alx4 (ALX homeobox 4): ISO from ClinVar PMID:19692347 | susceptibility, ISO from OMIM
